Organism: Homo sapiens
Source: Enrichr library Rummagene signatures
Set type: gene sets mined from supplementary tables of open-access papers
Resource: https://rummagene.com/

Labelled down (112):
- CCT4 (chaperonin containing TCP1 subunit 4)
- UNG (uracil DNA glycosylase)
- RPL5 (ribosomal protein L5)
- RPL12 (ribosomal protein L12)
- TCP1 (t-complex 1)
- RRP15 (ribosomal RNA processing 15 homolog)
- RPS8 (ribosomal protein S8)
- RPL26 (ribosomal protein L26)
- RPS15 (ribosomal protein S15)
- RPL15 (ribosomal protein L15)
- NUP107 (nucleoporin 107)
- RPL11 (ribosomal protein L11)
- RPS2 (ribosomal protein S2)
- MYBL2 (MYB proto-oncogene like 2)
- DRAP1 (DR1 associated protein 1)
- NSD2 (nuclear receptor binding SET domain protein 2)
- SENP1 (SUMO specific peptidase 1)
- RPL36 (ribosomal protein L36)
- MCM4 (minichromosome maintenance complex component 4)
- RPS14 (ribosomal protein S14)
- RPS7 (ribosomal protein S7)
- MTBP (MDM2 binding protein)
- RPS10 (ribosomal protein S10)
- MRPL1 (mitochondrial ribosomal protein L1)
- RPS4X (ribosomal protein S4 X-linked)
- RPL32 (ribosomal protein L32)
- MCM7 (minichromosome maintenance complex component 7)
- RPL29 (ribosomal protein L29)
- EIF3F (eukaryotic translation initiation factor 3 subunit F)
- RPL31 (ribosomal protein L31)
- EXO1 (exonuclease 1)
- RPL35A (ribosomal protein L35a)
- RPL38 (ribosomal protein L38)
- E2F1 (E2F transcription factor 1)
- RPL7 (ribosomal protein L7)
- ERI1 (exoribonuclease 1)
- CHAF1A (chromatin assembly factor 1 subunit A)
- RPL27 (ribosomal protein L27)
- ERCC6L2 (ERCC excision repair 6 like 2)
- SMAD5 (SMAD family member 5)
- MCM6 (minichromosome maintenance complex component 6)
- RFC2 (replication factor C subunit 2)
- KRR1 (KRR1 small subunit processome component)
- MTG1 (mitochondrial ribosome associated GTPase 1)
- BANF1 (barrier to autointegration nuclear assembly factor 1)
- PTP4A1 (protein tyrosine phosphatase 4A1)
- NSA2 (NSA2 ribosome biogenesis factor)
- TCEA1 (transcription elongation factor A1)
- EZH2 (enhancer of zeste 2 polycomb repressive complex 2 subunit)
- RFC1 (replication factor C subunit 1)
- EIF4G3 (eukaryotic translation initiation factor 4 gamma 3)
- RPL8 (ribosomal protein L8)
- SF3B3 (splicing factor 3b subunit 3)
- PCLAF (PCNA clamp associated factor)
- TEDC1 (tubulin epsilon and delta complex 1)
- RPL7A (ribosomal protein L7a)
- HNRNPA1L3 (heterogeneous nuclear ribonucleoprotein A1 like 3)
- GLO1 (glyoxalase I)
- HNRNPA1L2 (heterogeneous nuclear ribonucleoprotein A1 like 2)
- HNRNPA1 (heterogeneous nuclear ribonucleoprotein A1)
- RPS15A (ribosomal protein S15a)
- RPL3 (ribosomal protein L3)
- RPS6 (ribosomal protein S6)
- ARPC1A (actin related protein 2/3 complex subunit 1A)
- NTM (neurotrimin)
- FBL (fibrillarin rRNA 2'-O-methyltransferase)
- RPL18 (ribosomal protein L18)
- ZFP30 (ZFP30 zinc finger protein)
- HMG20B (high mobility group 20B)
- FBXO5 (F-box protein 5)
- POLR1E (RNA polymerase I subunit E)
- FOXM1 (forkhead box M1)
- EXOSC2 (exosome component 2)
- ALG10B (ALG10 alpha-1,2-glucosyltransferase B)
- RPL37AP8 (ribosomal protein L37a pseudogene 8)
- RPL37 (ribosomal protein L37)
- RPS16 (ribosomal protein S16)
- CLOCK (clock circadian regulator)
- MED22 (mediator complex subunit 22)
- SNRPB (small nuclear ribonucleoprotein polypeptides B and B1)
- FANCA (FA complementation group A)
- KNSTRN (kinetochore localized astrin (SPAG5) binding protein)
- RPL7L1 (ribosomal protein L7 like 1)
- RACK1 (receptor for activated C kinase 1)
- RBL1 (RB transcriptional corepressor like 1)
- RPL37A (ribosomal protein L37a)
- TYMS (thymidylate synthetase)
- RPS3A (ribosomal protein S3A)
- MCM2 (minichromosome maintenance complex component 2)
- ZNF367 (zinc finger protein 367)
- TIMM50 (translocase of inner mitochondrial membrane 50)
- EIF3K (eukaryotic translation initiation factor 3 subunit K)
- RPL6 (ribosomal protein L6)
- GALNT13 (polypeptide N-acetylgalactosaminyltransferase 13)
- RPL13 (ribosomal protein L13)
- RPS3 (ribosomal protein S3)
- RPL10A (ribosomal protein L10a)
- CHAF1B (chromatin assembly factor 1 subunit B)
- RPL9 (ribosomal protein L9)
- PHB2 (prohibitin 2)
- H2AZ1 (H2A.Z variant histone 1)
- ALG10 (ALG10 alpha-1,2-glucosyltransferase)
- NUF2 (NUF2 component of NDC80 kinetochore complex)
- RPL26L1 (ribosomal protein L26 like 1)
- XRCC3 (X-ray repair cross complementing 3)
- PCNA (proliferating cell nuclear antigen)
- CLSPN (claspin)
- RPL17 (ribosomal protein L17)
- CCT7 (chaperonin containing TCP1 subunit 7)
- WDR62 (WD repeat domain 62)
- HMGA2 (high mobility group AT-hook 2)
- RFC4 (replication factor C subunit 4)

Gene set: PMC6138639-41467 2018 6247 MOESM5 ESM.xlsx-S2 7 ChIP-seq RNA-seq Overlaps-116 Common Elements In ZZZ3 Bound And shZZZ3 Down Genes
Study: PMC6138639
